Experiment (factor, cell type, genome): TCF12 MCF7 HG19
Species: Homo sapiens
Database: ChEA3, ENCODE ChIP-seq library
Content: genes bound by the factor in one ENCODE ChIP-seq experiment

Putative targets (95):
- ABHD8 (abhydrolase domain containing 8)
- ACAD11 (acyl-CoA dehydrogenase family member 11)
- ADARB1 (adenosine deaminase RNA specific B1)
- AGR3 (anterior gradient 3, protein disulphide isomerase family member)
- ANKRD2 (ankyrin repeat domain 2)
- BATF (basic leucine zipper ATF-like transcription factor)
- BCL9L (BCL9 like)
- C1QTNF6 (C1q and TNF related 6)
- CCDC159 (coiled-coil domain containing 159)
- CCN5 (cellular communication network factor 5)
- CCNP (cyclin P)
- CITED2 (Cbp/p300 interacting transactivator with ED-rich tail 2)
- CLDN24 (claudin 24)
- CRKL (CRK like proto-oncogene, adaptor protein)
- CRNDE (colorectal neoplasia differentially expressed)
- CST6 (cystatin E/M)
- CUEDC1 (CUE domain containing 1)
- DALRD3 (DALR anticodon binding domain containing 3)
- DMPK (DM1 protein kinase)
- DOK7 (docking protein 7)
- DSCAM-AS1 (DSCAM antisense RNA 1)
- EPCAM (epithelial cell adhesion molecule)
- EPS8 (EGFR pathway substrate 8, signaling adaptor)
- ESRP2 (epithelial splicing regulatory protein 2)
- F7 (coagulation factor VII)
- FKBP2 (FKBP prolyl isomerase 2)
- FKBP4 (FKBP prolyl isomerase 4)
- FMN1 (formin 1)
- FOXA1 (forkhead box A1)
- FOXJ3 (forkhead box J3)
- FREM2 (FRAS1 related extracellular matrix 2)
- FUT1 (fucosyltransferase 1 (H blood group))
- GLG1 (golgi glycoprotein 1)
- GPRC5A (G protein-coupled receptor class C group 5 member A)
- GREB1 (growth regulating estrogen receptor binding 1)
- GSTP1 (glutathione S-transferase pi 1)
- HES1 (hes family bHLH transcription factor 1)
- ITGB2 (integrin subunit beta 2)
- KCNG3 (potassium voltage-gated channel modifier subfamily G member 3)
- KRT18 (keratin 18)
- LY6D (lymphocyte antigen 6 family member D)
- LY6E-DT (LY6E divergent transcript)
- MACC1 (MET transcriptional regulator MACC1)
- MACROD1 (mono-ADP ribosylhydrolase 1)
- MIR191 (microRNA 191)
- MIR3193 (microRNA 3193)
- MIR425 (microRNA 425)
- MIR4429 (microRNA 4429)
- MIR4492 (microRNA 4492)
- MIR4505 (microRNA 4505)
- MIR4648 (microRNA 4648)
- MPST (mercaptopyruvate sulfurtransferase)
- MRPL34 (mitochondrial ribosomal protein L34)
- NDUFAF3 (NADH:ubiquinone oxidoreductase complex assembly factor 3)
- NFE2L2 (NFE2 like bZIP transcription factor 2)
- NR0B2 (nuclear receptor subfamily 0 group B member 2)
- NR2F2 (nuclear receptor subfamily 2 group F member 2)
- NT5DC3 (5'-nucleotidase domain containing 3)
- OVOL2 (ovo like zinc finger 2)
- PA2G4P4 (proliferation-associated 2G4 pseudogene 4)
- PDZK1 (PDZ domain containing 1)
- PRR15L (proline rich 15 like)
- PRSS22 (serine protease 22)
- PRSS27 (serine protease 27)
- PTK6 (protein tyrosine kinase 6)
- RBL2 (RB transcriptional corepressor like 2)
- RHOD (ras homolog family member D)
- RNF223 (ring finger protein 223)
- ROPN1B (rhophilin associated tail protein 1B)
- S100P (S100 calcium binding protein P)
- SACK1A (scaffolding CK1 anchoring protein A)
- SEMA3B (semaphorin 3B)
- SERPINA3 (serpin family A member 3)
- SGK3 (serum/glucocorticoid regulated kinase family member 3)
- SIGLEC5 (sialic acid binding Ig like lectin 5)
- SLC37A3 (solute carrier family 37 member 3)
- SLC45A4 (solute carrier family 45 member 4)
- SNORA11B (small nucleolar RNA, H/ACA box 11B)
- SPTSSB (serine palmitoyltransferase small subunit B)
- SRI (sorcin)
- SSR4P1 (signal sequence receptor subunit 4 pseudogene 1)
- SULT2B1 (sulfotransferase family 2B member 1)
- SYT8 (synaptotagmin 8)
- TBL1X (transducin beta like 1 X-linked)
- TCIRG1 (T cell immune regulator 1, ATPase H+ transporting V0 subunit a3)
- TFF1 (trefoil factor 1)
- TFF3 (trefoil factor 3)
- TMEM105 (TMEM105 long non-coding RNA)
- TMEM205 (transmembrane protein 205)
- TPD52L1 (TPD52 like 1)
- TRIB1 (tribbles pseudokinase 1)
- TST (thiosulfate sulfurtransferase)
- VIPR1 (vasoactive intestinal peptide receptor 1)
- WDR74 (WD repeat domain 74)
- ZBTB7B (zinc finger and BTB domain containing 7B)
